Disease: CHARGE syndrome
Species: Mus musculus
Database: Alliance of Genome Resources disease annotations
Description: A syndrome that is characterized by a pattern of congenital anomalies including choanal atresia and malformations of the heart, inner ear, and retina.
Identifier: DOID:0050834
Synonyms: CHARGE association; CHARGE Association--Coloboma, Heart Anomaly, Choanal Atresia, Retardation, Genital and Ear Anomalies; CHARGE Associations; CHARGE Syndromes; CHD7-RELATED CHARGE SYNDROME; familial CHARGE syndrome
Parent terms: is a syndrome; is a Multiple Abnormalities
Evidence codes: IEA electronic annotation; TAS traceable author statement

Associated genes (7):
- Chd7 (chromodomain helicase DNA binding protein 7): implicated, TAS (Chd7<Looper>) PMID:24840056; TAS (Chd7<Gt(S20-7E1)Sor>) PMID:36288662; TAS (Chd7<Whi>) PMID:36232804; 16 more | implicated via orthology, IEA based on CHD7 (Hsa), chd-7 (Cel), chd7 (Dre), kis (Dme)
- Chd9 (chromodomain helicase DNA binding protein 9): implicated via orthology, IEA based on chd-7 (Cel), kis (Dme)
- Chd6 (chromodomain helicase DNA binding protein 6): implicated via orthology, IEA based on chd-7 (Cel), kis (Dme)
- Chd2 (chromodomain helicase DNA binding protein 2): implicated, TAS (Chd2<Gt(RRBO46)Byg>) PMID:18386809
- Sema3e (sema domain, immunoglobulin domain (Ig), short basic domain, secreted, (semaphorin) 3E): implicated via orthology, IEA based on sema3e (Dre)
- Chd8 (chromodomain helicase DNA binding protein 8): implicated via orthology, IEA based on chd-7 (Cel), kis (Dme)
- Trp53 (transformation related protein 53): implicated, TAS (Trp53<tm4Att>) PMID:25119037
